# hsa-miR-9-5p

Organism: Homo sapiens
Source: Harmonizome dataset MiRTarBase microRNA Targets
Set type: microRNA
Association: target gene-microRNA associations from low-throughput or high-throughput microRNA targeting studies
Measurement: association by data aggregation

Genes (195):
ABCC1, ACADSB, AKR1B10, AKR1C8, ALDH1A3, ANKRD40CL, APBB2, ARHGEF10, ATG10, ATL1, ATP11C, ATP6V1C2, ATP7A, AUH, AVIL, BACE1, BCL6, BIK, BOD1L1, CA13, CALML5, CAPZA1, CARD19, CCL19, CCND1,
CCNDBP1, CCNG1, CD34, CDH1, CDH3, CDX2, CERS2, CERS4, CHMP2B, CHSY1, CMTM2, CNOT6, COL12A1, COLEC12, CUEDC1, CXXC5, CYP39A1, DMXL1, DSP, E2F7, EEF2K, EFCAB14, EFNA1, ELF3, EOGT,
EP300, ETS1, F2, FAIM, FBN2, FERMT1, FLNB, FNBP1, FOXO1, FOXO3, FRMD4B, FSTL3, GFOD1, GIP, GNAT2, GPBP1L1, GRN, H4C8, HLA-A, HOXC12, HTR3A, ID2, ID4, IDS, IGF2R,
IPO7, IREB2, ITGB3BP, JPT2, KCNJ15, KIF1A, KIF1B, KLF5, KLRC1, KLRK1, KMT2D, LDLRAP1, LMNA, LPXN, LRP1, LRRTM1, MAGEA2B, MAP1B, MAP3K3, MCC, MDM4, MMP13, MN1, MORF4L1, MTX3,
MYF6, MYH9, MYLK, NAV1, NBEA, NCOR2, NFATC3, NFKB1, NIN, NIPA1, NKX2-2, NMNAT2, NR2E1, NR6A1, NRIP3, NTRK3, ONECUT2, OPTN, P4HA2, PDZK1, PELP1, PIGB, PLCB4, PLEKHB1, PLPP1,
POGZ, POLR1F, POU2F1, POU2F2, PPP4R2, PRDM1, PRKD3, PTPRK, PXDN, QARS, RAB34, RABGAP1, RASSF8, RBFOX2, RCC2, REST, RHOV, RNF44, SDC1, SEC23IP, SERAC1, SIRT1, SLC22A3, SLC22A5, SLC25A30,
SLC2A5, SLC30A4, SLC35E2A, SLC39A14, SLC66A3, SLC7A2, SMARCA1, SNAI2, SNHG16, SNX7, SOCS5, SPAG9, SPI1, SPMIP4, SPON2, SPTBN1, STK3, STMN1, SUMF2, SYAP1, SYNE1, SYNE2, SYNGR2, SYPL1, TAGLN,
TBC1D9, TBPL1, TC2N, TCL1B, TENT5A, TESK2, TGFBI, TLNRD1, TRPM7, TRRAP, TTC7B, UGDH, UHMK1, VEGFA, VIM, WNT6, WNT8A, XRN2, ZBED3, ZNF407

Link: http://mirtarbase.mbc.nctu.edu.tw/php/detail.php?mirtid=MIRT000025
